protruding tongue
Mus musculus, Mouse Genome Informatics, Mammalian Phenotype annotations of single-gene genotypes

the tongue extends out beyond the oral cavity past the lips; may be due to paralysis, oral cavity size, tongue hypoplasia or dysfunction of the hypoglossal nerve

Identifier: MP:0009908
Synonyms: tongue protrusion
Parent terms: is a abnormal tongue position

Genes whose perturbation gives this phenotype (23):
- Acan (aggrecan): Acan<cmd>/Acan<cmd> PMID:632744; Acan<cmd-Bc>/Acan<cmd-Bc> PMID:10594233
- Ubn2 (ubinuclein 2): Ubn2<em1(IMPC)Tcp>/Ubn2<em1(IMPC)Tcp>
- Creb3l2 (cAMP responsive element binding protein 3-like 2): Creb3l2<tm1Kaim>/Creb3l2<tm1Kaim> PMID:19767744
- Pthlh (parathyroid hormone-like peptide): Pthlh<tm1Hmk>/Pthlh<tm1Hmk> PMID:8314082; Pthlh<tm1Fbe>/Pthlh<tm1Fbe> PMID:11760831
- Slc27a4 (solute carrier family 27 (fatty acid transporter), member 4): Slc27a4<tm1Wsr>/Slc27a4<tm1Wsr> PMID:12821645; Slc27a4<pskn>/Slc27a4<pskn> PMID:23226340
- Papss2 (3'-phosphoadenosine 5'-phosphosulfate synthase 2): Papss2<em1(IMPC)Bay>/Papss2<em1(IMPC)Bay>
- Shroom3 (shroom family member 3): Shroom3<em1(IMPC)Bay>/Shroom3<em1(IMPC)Bay>
- Slc26a2 (solute carrier family 26 (sulfate transporter), member 2): Slc26a2<em1(IMPC)Bay>/Slc26a2<em1(IMPC)Bay>
- Slc35a3 (solute carrier family 35 (UDP-N-acetylglucosamine (UDP-GlcNAc) transporter), member 3): Slc35a3<em1(IMPC)Bay>/Slc35a3<em1(IMPC)Bay>
- Pth1r (parathyroid hormone 1 receptor): Pth1r<tm1Hmk>/Pth1r<tm1Hmk> PMID:8662561
- Sim2 (single-minded family bHLH transcription factor 2): Sim2<tm1Shmb>/Sim2<tm1Shmb> PMID:12203729
- Vps4a (vacuolar protein sorting 4A): Vps4a<tm1b(EUCOMM)Hmgu>/Vps4a<tm1b(EUCOMM)Hmgu>
- Tmem209 (transmembrane protein 209): Tmem209<em1(IMPC)Tcp>/Tmem209<em1(IMPC)Tcp>
- Slc35d1 (solute carrier family 35 (UDP-glucuronic acid/UDP-N-acetylgalactosamine dual transporter), member D1): Slc35d1<tm1Hko>/Slc35d1<tm1Hko> PMID:17952091; Slc35d1<tm2b(EUCOMM)Hmgu>/Slc35d1<tm2b(EUCOMM)Hmgu>
- Strada (STE20-related kinase adaptor alpha): Strada<em1(IMPC)Bay>/Strada<em1(IMPC)Bay>
- Slc25a1 (solute carrier family 25 (mitochondrial carrier, citrate transporter), member 1): Slc25a1<tm1b(EUCOMM)Wtsi>/Slc25a1<tm1b(EUCOMM)Wtsi>
- Lrp6 (low density lipoprotein receptor-related protein 6): Lrp6<tm1.2Cjz>/Lrp6<tm1.2Cjz> PMID:19653321
- Rcn3 (reticulocalbin 3, EF-hand calcium binding domain): Rcn3<tm1b(EUCOMM)Hmgu>/Rcn3<tm1b(EUCOMM)Hmgu>
- abn: abn/abn
- Wdr11 (WD repeat domain 11): Wdr11<Gt(Ayu21-KBW205)Imeg>/Wdr11<Gt(Ayu21-KBW205)Imeg> PMID:29263200
- Nubp2 (nucleotide binding protein 2): Nubp2<dor>/Nubp2<dor> PMID:31733190
- Axin2 (axin 2): Axin2<tm1b(KOMP)Wtsi>/Axin2<tm1b(KOMP)Wtsi>
- Col11a1 (collagen, type XI, alpha 1): Col11a1<cho>/Col11a1<cho> PMID:4100752; Col11a1<em1(IMPC)Bay>/Col11a1<em1(IMPC)Bay>
